negative regulation of protein localization to cilium
Sus scrofa, Gene Ontology annotations

Any process that stops, prevents or reduces the frequency, rate or extent of protein localization to cilium.

Identifier: GO:1903565
Synonyms: down regulation of protein localization to cilium; down-regulation of protein localization to cilium; downregulation of protein localization to cilium
Parent terms: is a regulation of protein localization to cilium; is a negative regulation of protein localization
Regulates: negatively regulates protein localization to cilium
Child terms with annotated genes: negative regulation of protein localization to ciliary membrane (2)
Aspect: biological process
Evidence codes: IEA electronic annotation; ISS sequence or structural similarity

Genes annotated directly (1):
- GDI2 (GDP dissociation inhibitor 2): involved in, IEA; ISS

Further genes annotated to more specific terms (2):
- GRK2 (G protein-coupled receptor kinase 2)
- ARRB1 (arrestin beta 1)
